Panel: Prepair 1000+ (part 1 of 6)
Species: Homo sapiens
Database: PanelApp Australia gene panels (green: diagnostic grade; amber: borderline; red: low evidence)
Description: This panel was originally developed as part of the Australian Reproductive Genetic Carrier Screening Research Project, also known as Mackenzie’s Mission (Kirk et al 2020; PMID: 32678339). It has been further revised by Victorian Clinical Genetics Services based on research findings and experience of the clinical and laboratory teams. Genes included are associated with conditions that have an onset in childhood, are able to be screened using existing technology, have a severe impact on the affected individual, and have limited and/or burdensome treatment. Genes associated with treatable conditions are only included if the conditions are not covered by newborn screening in Australia. Please note only Green genes are analysed and reported.
Parent terms: is a Screening

Genes on the panel (1389):
- BBS10: green, (biallelic; Bardet-Biedl syndrome 10, 615987 (3)) PMID:36340607
- NDUFA1: green, (x-linked; Mitochondrial complex I deficiency, nuclear type 12 MIM#301020)
- ZIC3: green, (x-linked; Congenital heart defects, nonsyndromic, 1, X-linked (MIM#306955); Heterotaxy, visceral, 1, X-linked (MIM#306955, MONDO:0010607)) PMID:29442328 PMID:27406248
- LDLR: green, (biallelic; LDL cholesterol level QTL2/Hypercholesterolemia, familial)
- WHRN (whirlin): green, (biallelic; Usher syndrome, type 2D, MIM#611383) PMID:26307081 PMID:26338283
- BLTP1 (bridge-like lipid transfer protein family member 1): green, (biallelic; Alkuraya-Kucinskas syndrome MIM#617822) PMID:29290337 PMID:30906834
- EIF2S3: green, (x-linked; MEHMO syndrome, MIM# 300148) PMID:23063529 PMID:27333055
- JAM3: green, (biallelic; Haemorrhagic destruction of the brain, subependymal calcification, and cataracts MIM#613730) PMID:23255084 PMID:21109224
- PEX11B: green, (biallelic; Peroxisome biogenesis disorder 14B MIM#614920) PMID:20301621 PMID:22581968
- COQ4: green, (biallelic; Coenzyme Q10 deficiency, primary, 7, 616276 (3))
- MMP2: green, (biallelic; Multicentric osteolysis, nodulosis, and arthropathy, MIM#259600) PMID:11431697 PMID:15691365
- GNS: green, (biallelic; Mucopolysaccharidosis type IIID, 252940 (3)) PMID:31536183
- TJP2 (tight junction protein 2): green, (biallelic; Cholestasis, progressive familial intrahepatic 4, MIM# 615878) PMID:24614073 PMID:31696999
- CRPPA: green, (biallelic; Muscular dystrophy-dystroglycanopathy (congenital with brain and eye anomalies), type A, 7, 614643 (3)) PMID:28688748 PMID:30060766
- TRIP11 (thyroid hormone receptor interactor 11): green, (biallelic; Achondrogenesis, type IA, MIM#200600) PMID:20089971 PMID:29872333
- LAMA3: green, (biallelic; Epidermolysis bullosa, junctional 2B, severe (MIM#619784); 3. Epidermolysis bullosa, junctional 2C, laryngoonychocutaneous (MIM#245660)) PMID:7633458 PMID:8530087
- ASNS: green, (biallelic; Asparagine synthetase deficiency, MIM#615574) PMID:24139043 PMID:27469131
- AMN: red, (biallelic; Imerslund-Grasbeck syndrome 2 (MIM#618882)) PMID:12590260 PMID:15024727
- NAGLU: green, (biallelic; Mucopolysaccharidosis type IIIB (Sanfilippo B) MIM#252920) PMID:25818867 PMID:8650226
- ALDH5A1: green, (biallelic; Succinic semialdehyde dehydrogenase deficiency, MIM# 271980) PMID:9683595 PMID:14635103
- OPHN1: green, (x-linked; Intellectual developmental disorder, X-linked syndromic, Billuart type MIM#300486; X-linked intellectual disability-cerebellar hypoplasia syndrome MONDO:0010337) PMID:12807966 PMID:16221952
- DNAAF6: green, (x-linked; Ciliary dyskinesia, primary, 36, X-linked, MIM #300991) PMID:28176794 PMID:28041644
- SLC1A4: green, (biallelic; Spastic tetraplegia, thin corpus callosum, and progressive microcephaly, 616657 (3)) PMID:25930971 PMID:26138499
- PLOD1: green, (biallelic; Ehlers-Danlos syndrome, kyphoscoliotic type, 1, MIM# 225400) PMID:34161861 PMID:33579342
- HESX1: green, (biallelic; Septooptic dysplasia, MIM#182230; Pituitary hormone deficiency, combined, 5 MIM#182230) PMID:16940453
- SNAP29: green, (biallelic; Cerebral dysgenesis, neuropathy, ichthyosis, and palmoplantar keratoderma syndrome, 609528 (3)) PMID:29051910 PMID:21073448
- SLC17A5: green, (biallelic; Sialic acid storage disorder, infantile (MIM#269920)) PMID:10947946 PMID:5516337
- ABCD1: green, (x-linked; Adrenoleukodystrophy, 300100 (3)) PMID:35983253
- RPGRIP1L: green, (biallelic; Joubert syndrome 7, MIM# 611560; Meckel syndrome 5, MIM# 611561) PMID:17558409 PMID:17558407
- COL11A2: green, (biallelic; Fibrochondrogenesis 2 MIM#614524) PMID:10581026 PMID:25633957
- GJB2: red, (both monoallelic and biallelic (but biallelic mutations cause a more severe disease form); Bart-Pumphrey syndrome, MIM#149200; Deafness, autosomal dominant 3A, MIM#601544)
- F5 (coagulation factor V): amber, (biallelic; Factor V deficiency, 227400 (3))
- ANTXR2: green, (biallelic; Hyaline fibromatosis syndrome, MIM# 228600; MONDO:0009229) PMID:12973667 PMID:14508707
- MFSD2A: green, (biallelic; Neurodevelopmental disorder with progressive microcephaly, spasticity, and brain abnormalities MIM#616486) PMID:30043326 PMID:32572202
- COL27A1 (collagen type XXVII alpha 1 chain): green, (biallelic; Steel Syndrome, MIM#615155) PMID:32360765 PMID:33963180
- IGHMBP2: green, (biallelic; Neuronopathy, distal hereditary motor, autosomal recessive 1 MIM#604320; Charcot-Marie-Tooth disease, axonal, type 2S MIM#616155) PMID:34785121 PMID:25439726
- LYRM7: green, (biallelic; Mitochondrial complex III deficiency, nuclear type 8, MIM#615838, Autosomal recessive) PMID:26912632 PMID:24014394
- CC2D1A: green, (biallelic; Intellectual developmental disorder, autosomal recessive 3, MIM# 608443) PMID:25066123
- ATP13A2 (ATPase cation transporting 13A2): green, (biallelic; Kufor-Rakeb syndrome (MIM#606693)) PMID:28137957 PMID:30746398
- DLG3: green, (x-linked; Intellectual developmental disorder, X-linked 90 MIM#300850) PMID:24721225 PMID:28777483
- UBA1: green, (x-linked; Spinal muscular atrophy, X-linked 2, infantile, 301830 (3)) PMID:18179898 PMID:32181232
- LAMB3: green, (biallelic; Epidermolysis bullosa, junctional 1A, intermediate MIM#226650; Epidermolysis bullosa, junctional 1B, severe MIM#226700) PMID:7706760 PMID:10577906
- FHL1: green, (x-linked; Reducing body myopathy MONDO:0019948; X-linked Emery-Dreifuss muscular dystrophy MONDO:0010680) PMID:19716112 PMID:20186852
- REN: green, (biallelic; Renal tubular dysgenesis MIM#267430)
- PLG: green, (biallelic; Plasminogen deficiency, type I, 217090 (3)) PMID:9242524 PMID:35244080
- GJB1 (gap junction protein beta 1): green, (x-linked; Charcot-Marie-Tooth neuropathy, X-linked dominant, 1	(MIM#302800))
- CNNM4: green, (biallelic; Jalili syndrome, 217080 (3)) PMID:30705057 PMID:29421294
- KIFBP: green, (biallelic; Goldberg-Shprintzen megacolon syndrome, 609460 (3)) PMID:23427148 PMID:15883926
- FREM1: green, (biallelic; Manitoba oculotrichoanal syndrome MIM# 248450; Bifid nose with or without anorectal and renal anomalies, MIM# 608980) PMID:20301721 PMID:21507892
- ARG1 (arginase 1): green, (biallelic; Argininemia MIM# 207800) PMID:26467175 PMID:2365823
- BCAP31: green, (x-linked; Deafness, dystonia, and cerebral hypomyelination, MIM# 300475) PMID:31330203 PMID:24011989
- CCN6: green, (biallelic; Progressive pseudorheumatoid dysplasia MIM#208230) PMID:26610319
- AKR1D1: green, (biallelic; Bile acid synthesis defect, congenital, 2, 235555 (3)) PMID:12970144 PMID:20522910
- F8: red, (x-linked; Hemophilia A, 306700 (3))
- MGP: green, (biallelic; Keutel syndrome, 245150 (3)) PMID:37675773
- PIGT: green, (biallelic; Multiple congenital anomalies-hypotonia-seizures syndrome 3, MIM# 615398, MONDO:0014165) PMID:30976099 PMID:25943031
- SMN1 (survival of motor neuron 1, telomeric): green, (biallelic; Spinal muscular atrophy-1, MIM# 253300, MONDO:0009669) PMID:7813012 PMID:23788250
- TRIT1: green, (biallelic; Combined oxidative phosphorylation deficiency 35 MIM#617873) PMID:36047296 PMID:32088416
- VMA22: green, (biallelic; Congenital disorder of glycosylation, type IIo, MIM#616828) PMID:26833332
- MEGF10: green, (biallelic; Congenital myopathy 10A, severe variant, MIM #614399; Congenital myopathy 10B, mild variant, MIM #620249) PMID:22101682 PMID:22371254
- MICU1: green, (biallelic; Myopathy with extrapyramidal signs, MIM# 615673) PMID:24336167 PMID:29721912
- MARS1: green, (biallelic; Interstitial lung and liver disease, MIM#615486) PMID:24103465 PMID:25913036
- BSND: green, (biallelic; Bartter syndrome, type 4a, 602522 (3)) PMID:11687798 PMID:19646679
- MAOA: green, (x-linked; Brunner syndrome, MIM# 300615) PMID:25807999 PMID:24169519
- SH3PXD2B: green, (biallelic; Frank-ter Haar syndrome, MIM#249420) PMID:24105366 PMID:20137777
- WDR35: green, (biallelic; Cranioectodermal dysplasia 2 MIM#613610; Short-rib thoracic dysplasia 7 with or without polydactyly MIM#614091) PMID:33421337 PMID:29134781
- ROGDI: green, (biallelic; Kohlschutter-Tonz syndrome MIM#226750) PMID:22424600 PMID:23086778
- SLC19A3: green, (biallelic; Thiamine metabolism dysfunction syndrome 2 (biotin- or thiamine-responsive encephalopathy type 2), MIM# 607483) PMID:15871139 PMID:19387023
- IKBKB: green, (biallelic; Immunodeficiency 15, MIM#615592) PMID:24369075 PMID:25216719
- SLC4A11 (solute carrier family 4 member 11): red, (biallelic; Corneal dystrophy, Fuchs endothelial, 4, MIM# 613268; Corneal endothelial dystrophy and perceptive deafness, MIM# 217400) PMID:26451371 PMID:20118786
- DBT: green, (biallelic; Maple syrup urine disease, type II, 248600 (3))
- XIAP: green, (x-linked; Lymphoproliferative syndorme, X-linked, 2 MIM#300635) PMID:22228567 PMID:20489057
- KIF14: green, (biallelic; Microcephaly 20, primary, autosomal recessive, MIM #617914) PMID:29343805 PMID:28892560
- UPF3B: green, (x-linked; Intellectual developmental disorder, X-linked syndromic 14 MIM#300676) PMID:26012578 PMID:38318947
- GALT: green, (biallelic; Galactosemia MIM# 230400)
- MTPAP: green, (biallelic; Mitochondrial disease MONDO:0044970) PMID:20970105 PMID:33340416
- B4GALNT1: green, (biallelic; Spastic paraplegia 26, MIM# 609195) PMID:23746551 PMID:24103911
- ALPL: green, (biallelic; Hypophosphatasia, childhood (MIM#241510); Hypophosphatasia, infantile (MIM#241500)) PMID:19500388 PMID:23688511
- DBR1: green, (biallelic; Xerosis and growth failure with immune and pulmonary dysfunction syndrome MIM#620510) PMID:37656279 PMID:29474921
- LDLRAP1: green, (biallelic; Familial hypercholesterolemia 4, MIM#603813) PMID:4351242
- HIBCH: green, (biallelic; 3-hydroxyisobutryl-CoA hydrolase deficiency, MIM#250620) PMID:33762937
- TBCK: green, (biallelic; Hypotonia, infantile, with psychomotor retardation and characteristic facies 3, MIM# 616900) PMID:27040691 PMID:30591081
- HERC2: green, (biallelic; Intellectual developmental disorder, autosomal recessive 38 (MIM#615516))
- MBOAT7 (membrane bound acylglycerophosphatidylinositol O-acyltransferase MBOAT7): green, (biallelic; Intellectual developmental disorder, autosomal recessive 57, MIM #617188) PMID:23097495 PMID:27616480
- TBC1D24: green, (biallelic; Deafness, autosomal recessive 86 MIM#614617; Developmental and epileptic encephalopathy 16 MIM#615338) PMID:27281533 PMID:25719194
- SLC37A4: green, (biallelic; Glycogen storage disease Ib MIM#232220; Glycogen storage disease Ic MIM#232240)
- RIPK4 (receptor interacting serine/threonine kinase 4): green, (biallelic; Popliteal pterygium syndrome, Bartsocas-Papas type 1, MIM# 263650) PMID:28940926 PMID:22197489
- NPR2: green, (biallelic; Acromesomelic dysplasia, Maroteaux type, 602875 (3)) PMID:15146390
- PFKM: green, (biallelic; Glycogen storage disease VII MIM#232800) PMID:22364848
- DGUOK: green, (biallelic; Mitochondrial DNA depletion syndrome 3 (hepatocerebral type), MIM#251880) PMID:12874104 PMID:15887277
- CDT1 (chromatin licensing and DNA replication factor 1): green, (biallelic; Meier-Gorlin syndrome 4, 613804 (3)) PMID:11992493 PMID:21358631
- CYP21A2: red, (biallelic; Adrenal hyperplasia, congenital, due to 21-hydroxylase deficiency (MIM#201910))
- ECEL1: green, (biallelic; Arthrogryposis, distal, type 5D, 615065 (3)) PMID:23261301 PMID:23236030
- KRT8 (keratin 8): red, (monoallelic; Cirrhosis, cryptogenic, MIM#215600) PMID:12724528 PMID:11372009
- CIITA (class II major histocompatibility complex transactivator): green, (biallelic; Bare lymphocyte syndrome, type II, complementation group A, 209920 (3)) PMID:28676232
- FANCD2: green, (biallelic; Fanconi anaemia, complementation group D2 MIM#227646) PMID:20301575 PMID:17436244
- HADHA: green, (biallelic; LCHAD deficiency MIM#609016; Mitochondrial trifunctional protein deficiency 1 MIM#609015)
- EDA (ectodysplasin A): green, (x-linked; Ectodermal dysplasia 1, hypohidrotic, X-linked MIM#305100) PMID:27144394 PMID:8696334
- ATP7B: green, (biallelic; Wilson disease, 277900 (3)) PMID:28433102
- DOCK6: green, (biallelic; Adams-Oliver syndrome 2, 614219 (3)) PMID:21820096 PMID:23522784
- DHDDS (dehydrodolichyl diphosphate synthase subunit): green, (biallelic; Retinitis pigmentosa 59, MIM#613861; Congenital disorder of glycosylation, type 1bb, MIM# 621567) PMID:27343064 PMID:21295282
- POMGNT1: green, (biallelic; Muscular dystrophy-dystroglycanopathy (congenital with brain and eye anomalies), type A3, MIM#253280; Muscular dystrophy-dystroglycanopathy (congenital with men) PMID:27391550 PMID:26908613
- UPB1: red, (biallelic; Beta-ureidopropionase deficiency, MIM# 613161; MONDO:0013164) PMID:35926322 PMID:27604308
- TK2: green, (biallelic; Mitochondrial DNA depletion syndrome 2 (myopathic type) MIM#609560) PMID:23230576
- ADAMTS2: green, (biallelic; Ehlers-Danlos syndrome, dermatosparaxis type (MIM# 225410)) PMID:30071989 PMID:26765342
- TULP1: green, (biallelic; Leber congenital amaurosis 15, MIM#613843; Retinitis pigmentosa 14, MIM#600132) PMID:15024725 PMID:17962469
- EVC2 (EvC ciliary complex subunit 2): green, (biallelic; Ellis-van Creveld syndrome, 225500 (3)) PMID:23220543 PMID:10700184
- CLRN1 (clarin 1): green, (biallelic; Usher syndrome, type 3A (MIM#276902)) PMID:23304067 PMID:35481838
- RPS6KA3 (ribosomal protein S6 kinase A3): green, (x-linked; Coffin-Lowry syndrome, MIM#303600; Intellectual developmental disorder, X-linked 19) PMID:16879200
- COQ8B: green, (biallelic; Nephrotic syndrome, type 9, 615573 (3))
- HSD17B4: green, (biallelic; D-bifunctional protein deficiency, 261515 (3))
- INSR: green, (biallelic; Donohue syndrome MIM#246200; Rabson-Mendenhall syndrome MIM#262190) PMID:34965699 PMID:11735220
- THOC2: green, (x-linked; Intellectual developmental disorder, X-linked 12 MIM#300957) PMID:26166480 PMID:32116545
- SFTPB (surfactant protein B): green, (biallelic; Surfactant metabolism dysfunction, pulmonary, 1, MIM# 265120) PMID:8163685 PMID:8021783
- SHOX: amber, (other; Langer mesomelic dysplasia, 249700 (3))
- ATF6: green, (biallelic; Achromatopsia 7, MIM# 616517) PMID:26063662 PMID:26029869
- LDHA: green, (biallelic; Glycogen storage disease XI MIM#612933) PMID:36292720
- RETREG1: green, (biallelic; Neuropathy, hereditary sensory and autonomic, type IIB, MIM# 613115; MONDO:0013142) PMID:19838196 PMID:24327336
- TPP1 (tripeptidyl peptidase 1): green, (biallelic; Ceroid lipofuscinosis, neuronal, 2 MIM#204500; Spinocerebellar ataxia, autosomal recessive 7 MIM#609270) PMID:31283065
- PCSK1: green, (biallelic; Endocrinopathy due to proprotein convertase 1/3 deficiency,MIM#600955) PMID:14617756 PMID:17595246
- INPP5E: green, (biallelic; Joubert syndrome 1, MIM# 213300; MONDO:0008944) PMID:19668216 PMID:32139166
- SAMD9: red, (biallelic; Tumoral calcinosis, familial, normophosphatemic, 610455 (3)) PMID:16960814 PMID:18094730
- UBE2T: green, (biallelic; Fanconi anaemia, complementation group T, MIM#616435) PMID:32646888 PMID:26119737
- ZNF335: green, (biallelic; Microcephaly 10, primary, autosomal recessive, MIM# 615095) PMID:38549403 PMID:27540107
- TF: green, (biallelic; Atransferrinaemia MIM#209300) PMID:32028041
- DYNC2H1: green, (biallelic; Short-rib thoracic dysplasia 3 with or without polydactyly, 613091 (3)) PMID:19442771 PMID:19361615
- EML1: green, (biallelic; Band heterotopia, 600348 (3), Autosomal recessive) PMID:31710781
- MBTPS1 (membrane bound transcription factor peptidase, site 1): green, (biallelic; Spondyloepiphyseal dysplasia, Kondo-Fu type MIM#618392) PMID:32857899 PMID:30046013
- GNB5: green, (biallelic; Lodder-Merla syndrome, type 1, with impaired intellectual development and cardiac arrhythmia (MIM#617173); Lodder-Merla syndrome, type 2, with developmental del) PMID:34436834
- LAMB2: green, (biallelic; Pierson syndrome, MIM# 609049; Nephrotic syndrome, type 5, with or without ocular abnormalities, MIM# 614199)
- KY: green, (biallelic; Myopathy, myofibrillar, 7 (MIM#617114)) PMID:27484770 PMID:27485408
- COL4A3: green, (biallelic; Alport syndrome 3b, autosomal recessive MIM#620536; MONDO:0957811) PMID:24052634 PMID:35419377
- COG7: green, (biallelic; Congenital disorder of glycosylation, type IIe, MIM # 608779) PMID:15107842 PMID:17356545
- BRAT1: green, (biallelic; Rigidity and multifocal seizure syndrome, lethal neonatal, MIM#614498; Neurodevelopmental disorder with cerebellar atrophy and with or without seizures, MIM#618) PMID:26483087 PMID:26494257
- FAM20C (FAM20C golgi associated secretory pathway kinase): green, (biallelic; Raine syndrome MIM#259775) PMID:19250384 PMID:32299476
- NSDHL (NAD(P) dependent 3-beta-hydroxysteroid dehydrogenase NSDHL): green, (x-linked; CK syndrome, MIM#300831) PMID:19842190 PMID:21129721
- ARHGEF9: green, (x-linked; Developmental and epileptic encephalopathy 8, MIM# 300607) PMID:31942680 PMID:30048823
- NARS2: green, (biallelic; Combined oxidative phosphorylation deficiency 24 - MIM#616239, MONDO:0014547) PMID:25385316 PMID:25807530
- ADAR: green, (biallelic; Aicardi-Goutieres syndrome 6, 615010 (3))
- ABCB7 (ATP binding cassette subfamily B member 7): green, (x-linked; Anemia, sideroblastic, with ataxia, MIM# 301310) PMID:10196363 PMID:33157103
- SLC24A5 (solute carrier family 24 member 5): green, (biallelic; Albinism, oculocutaneous, type VI, MIM#113750) PMID:23364476 PMID:23985994
- KPTN: green, (biallelic; Intellectual developmental disorder, autosomal recessive 41 (MIM#615637)) PMID:24239382 PMID:32358097
- RAB33B: green, (biallelic; Smith-McCort dysplasia 2, MIM #615222) PMID:35477554 PMID:34000439
- G6PC1: green, (biallelic; Glycogen storage disease Ia, 232200 (3)) PMID:20301489
- OXCT1: green, (biallelic; Succinyl CoA:3-oxoacid CoA transferase deficiency MIM#245050) PMID:30799594 PMID:20652411
- TIMM8A: green, (x-linked; Mohr-Tranebjaerg syndrome MIM#304700) PMID:11803487 PMID:11405816
- TNFRSF11A: green, (biallelic; Osteopetrosis, autosomal recessive 7, MIM#612301) PMID:18606301 PMID:36031188
- GK: red, (x-linked; Glycerol kinase deficiency, 307030 (3)) PMID:33212314 PMID:16549535
- SLC22A5: green, (biallelic; Carnitine deficiency, systemic primary, MIM# 212140, MONDO:0008919) PMID:9916797 PMID:10072434
- GPC3 (glypican 3): green, (x-linked; Simpson-Golabi-Behmel syndrome, type 1, 312870 (3)) PMID:20301398 PMID:38766979
- RAX: green, (biallelic; Microphthalmia, syndromic 16, MIM #611038) PMID:14662654 PMID:18783408
- OCLN: green, (biallelic; Pseudo-TORCH syndrome 1, MIM#251290) PMID:20727516
- HPS6: green, (biallelic; Hermansky-Pudlak syndrome 6, MIM# 614075) PMID:12548288 PMID:17041891
- FOXN1: green, (biallelic; T-cell immunodeficiency, congenital alopecia, and nail dystrophy MIM#601705) PMID:10206641 PMID:20978268
- RAB3GAP2 (RAB3 GTPase activating non-catalytic protein subunit 2): green, (biallelic; Warburg micro syndrome MONDO:0016649) PMID:16532399 PMID:20967465
- NDRG1: green, (biallelic; Charcot-Marie-Tooth disease, type 4D MIM#601455)
- STAR: green, (biallelic; Lipoid adrenal hyperplasia, 201710 (3)) PMID:7892608 PMID:8634702
- CYP11A1: green, (biallelic; Adrenal insufficiency, congenital, with 46XY sex reversal, partial or complete, 613743 (3)) PMID:12161514 PMID:16705068
- NEK1: green, (biallelic; Short-rib thoracic dysplasia 6 with or without polydactyly, MIM#263520) PMID:21211617 PMID:22499340
- BBS5: green, (biallelic; Bardet-Biedl syndrome 5, MIM#615983) PMID:19252258 PMID:15137946
- MED25: green, (biallelic; Basel-Vanagait-Smirin-Yosef syndrome, MIM# 616449; congenital cataract-microcephaly-nevus flammeus simplex-severe intellectual disability syndrome MONDO:0014643) PMID:25792360 PMID:32816121
- PC: green, (biallelic; Pyruvate carboxylase deficiency (MIM#266150)) PMID:9585612 PMID:12112657
- DYNC1I2: green, (biallelic; Neurodevelopmental disorder with microcephaly and structural brain anomalies	, MIM#618492) PMID:31079899
- PYCR2: green, (biallelic; Leukodystrophy, hypomyelinating, 10, MIM#616420) PMID:25865492 PMID:27130255
- LEP: green, (biallelic; Obesity, morbid, due to leptin deficiency, MIM#614962) PMID:26567097 PMID:31483094
- COA8: green, (biallelic; Mitochondrial complex IV deficiency, MIM#220110) PMID:25175347 PMID:32637636
- FTSJ1: green, (x-linked; Intellectual developmental disorder, X-linked 9 MIM#309549) PMID:15342698 PMID:18081026
- KCTD7: green, (biallelic; Epilepsy, progressive myoclonic 3, with or without intracellular inclusions, 611726 (3)) PMID:22748208 PMID:35921411
- HGD: red, (biallelic; Alkaptonuria (MIM#203500)) PMID:25804398
- CYP7B1: green, (biallelic; Bile acid synthesis defect, congenital, 3, 613812 (3); Spastic paraplegia 5A, 270800 (3)) PMID:9802883 PMID:18252231
- BCS1L: green, (biallelic; GRACILE syndrome, MIM#603358; Mitochondrial complex III deficiency, nuclear type 1, MIM#124000) PMID:26563427 PMID:17314340
- EIF2B5: green, (biallelic; Leukoencephalopathy with vanishing white matter, 603896 (3)) PMID:20975056 PMID:37674283
- NEXMIF: green, (x-linked; Intellectual developmental disorder, X-linked 98, MIM #300912) PMID:27358180 PMID:33144681
- ABCB11: green, (biallelic; Cholestasis, progressive familial intrahepatic 2, MIM# 601847) PMID:16871584 PMID:23141890
- CTSF: red, (biallelic; Ceroid lipofuscinosis, neuronal, 13, Kufs type, 615362 (3))
- FARS2: green, (biallelic; Combined oxidative phosphorylation deficiency 14 (MIM#614946); Spastic paraplegia 77 (MIM#617046)) PMID:30869852
- CCDC39 (coiled-coil domain 39 molecular ruler complex subunit): green, (biallelic; Ciliary dyskinesia, primary, 14, 613807 (3)) PMID:21131972
- CYP1B1: green, (biallelic; Glaucoma 3A, primary open angle, congenital, juvenile, or adult onset, MIM#231300; Anterior segment dysgenesis 6, multiple subtypes, MIM#617315) PMID:9463332 PMID:10655546
- CD3D: green, (biallelic; Immunodeficiency 19, severe combined MIM# 615617)
- CWC27 (CWC27 spliceosome associated cyclophilin): green, (biallelic; Retinitis pigmentosa with or without skeletal anomalies, MIM# 250410) PMID:36718996 PMID:28285769
- C7: red, (biallelic; C7 deficiency, 610102 (3)) PMID:22206826 PMID:20591074
- ETFDH: green, (biallelic; Glutaric acidemia IIC, 231680 (3)) PMID:31904027
- CAVIN1: green, (biallelic; Lipodystrophy, congenital generalized, type 4, MIM# 613327; MONDO:0013225) PMID:19726876 PMID:20300641
- SLC6A5: green, (biallelic; Hyperekplexia 3 MIM#614618) PMID:31604777 PMID:30847549
- AARS2: green, (biallelic; Combined oxidative phosphorylation deficiency 8, 614096 (3))
- GJA1: green, (biallelic; Craniometaphyseal dysplasia, autosomal recessive MIM#218400; Oculodentodigital dysplasia, autosomal recessive MIM#257850) PMID:23951358 PMID:29902798
- NTRK1: green, (biallelic; Insensitivity to pain, congenital, with anhidrosis MIM#256800) PMID:10233776 PMID:19250380
- TSPAN7: red, (x-linked; Intellectual developmental disorder, X-linked 58, MIM #300210, MONDO:0010266) PMID:10449641 PMID:12070254
- CASK: green, (x-linked; X-linked syndromic intellectual disability MONDO:0020119) PMID:21954287 PMID:12522552
- LRPPRC (leucine rich pentatricopeptide repeat containing): green, (biallelic; Mitochondrial complex IV deficiency, nuclear type 5, (French-Canadian) MIM#220111) PMID:12529507 PMID:12529507
- PAK3: green, (x-linked; Intellectual developmental disorder, X-linked 30 MIM#300558) PMID:9731525 PMID:10946356
- ITK: green, (biallelic; Lymphoproliferative syndrome 1 MIM# 613011) PMID:19425169 PMID:22289921
- C1QB: green, (biallelic; C1q deficiency, MIM# 613652)
- DNAH5: green, (biallelic; Ciliary dyskinesia, primary, 3, with or without situs inversus, 608644 (3)) PMID:16627867 PMID:11788826
- ACADM: green, (biallelic; Acyl-CoA dehydrogenase, medium chain, deficiency of, MIM #201450) PMID:9158144
- SLC4A4 (solute carrier family 4 member 4): green, (biallelic; Renal tubular acidosis, proximal, with ocular abnormalities, MIM#604278) PMID:10545938 PMID:15085340
- ALG11 (ALG11 alpha-1,2-mannosyltransferase): green, (biallelic; Congenital disorder of glycosylation, type Ip, 613661 (3)) PMID:36843332 PMID:30676690
- TANGO2 (transport and golgi organization 2 homolog): green, (biallelic; Metabolic encephalomyopathic crises, recurrent, with rhabdomyolysis, cardiac arrhythmias, and neurodegeneration)
- PEX3: green, (biallelic; Peroxisome biogenesis disorder 10A (Zellweger) MIM#614882; Peroxisome biogenesis disorder 10B MIM#617370) PMID:20301621
- ASAH1: green, (biallelic; Spinal muscular atrophy with progressive myoclonic epilepsy, MIM#159950; Farber lipogranulomatosis, MIM#228000)
- DNAAF19: green, (biallelic; Ciliary dyskinesia, primary, 17, 614679 (3))
- MGAT2: green, (biallelic; Congenital disorder of glycosylation, type IIa MIM#212066) PMID:8808595 PMID:11228641
- DNAJC19 (DnaJ heat shock protein family (Hsp40) member C19): green, (biallelic; 3-methylglutaconic aciduria, type V, 610198 (3)) PMID:35611801 PMID:27928778
- POC1A: green, (biallelic; Short stature, onychodysplasia, facial dysmorphism, and hypotrichosis, MIM# 614813) PMID:22840364 PMID:22840363
- PSAT1: green, (biallelic; Phosphoserine aminotransferase deficiency MIM#610992; Neu-Laxova syndrome 2 MIM#616038) PMID:32077105 PMID:17436247
- RBM10: green, (x-linked; TARP syndrome, 311900 (3)) PMID:20451169 PMID:24259342
- PQBP1: green, (x-linked; Renpenning syndrome, 309500 (3)) PMID:31840929 PMID:14634649
- PROC: green, (biallelic; Thrombophilia due to protein C deficiency, autosomal recessive, 612304 (3))
- CRLF1: green, (biallelic; Cold-induced sweating syndrome 1, 272430 (3)) PMID:12509788 PMID:17436251
- ITCH: green, (biallelic; Autoimmune disease, multisystem, with facial dysmorphism, 613385 (3)) PMID:20170897 PMID:31091003
- CEP152: green, (biallelic; Microcephaly 9, primary, autosomal recessive, MIM# 614852; MONDO:0013923) PMID:20598275 PMID:22775483
- DLD: green, (biallelic; Dihydrolipoamide dehydrogenase deficiency, 246900 (3)) PMID:39040027
- FAT4: green, (biallelic; Hennekam lymphangiectasia-lymphedema syndrome 2 MIM#616006; Van Maldergem syndrome 2 MIM#615546) PMID:29681106 PMID:24913602
- LRP2: green, (biallelic; Donnai-Barrow syndrome, MIM #222448) PMID:17632512 PMID:20301732
- COL6A1: green, (biallelic; Ullrich congenital muscular dystrophy 1, 254090 (3)) PMID:20301676 PMID:25535305
- PEX10: green, (biallelic; Peroxisome biogenesis disorder 6A (Zellweger) MIM#614870; Peroxisome biogenesis disorder 6B MIM#614871) PMID:10862081 PMID:21031596
- CAPN3: green, (biallelic; Muscular dystrophy, limb-girdle, type 2A, 253600 (3)) PMID:31937337 PMID:28881388
- VPS45: green, (biallelic; Neutropenia, severe congenital, 5, autosomal recessive, MIM#615285) PMID:30294941
- PSMB8: green, (biallelic; Proteasome-associated autoinflammatory syndrome 1, MIM# 256040; MONDO:0054698) PMID:21129723 PMID:21881205
- KLHL7: green, (biallelic; PERCHING syndrome, MIM#617055) PMID:31953236 PMID:30300710
- RAPSN: green, (biallelic; Myasthenic syndrome, congenital, 11, associated with acetylcholine receptor deficiency MIM#616326; Fetal akinesia deformation sequence 2 MIM#618388) PMID:17594401
- COL2A1: red, (both monoallelic and biallelic; Spondyloperipheral dysplasia, MIM #271700) PMID:32896647 PMID:31755234
- WDR45B: green, (biallelic; Neurodevelopmental disorder with spastic quadriplegia and brain abnormalities with or without seizures, 617977 (3), Autosomal recessive) PMID:21937992 PMID:28503735
- CRB1: green, (biallelic; Leber congenital amaurosis 8, 613835 (3)) PMID:11231775 PMID:11389483
- MLC1: green, (biallelic; Megalencephalic leukoencephalopathy with subcortical cysts 1, MIM #604004) PMID:11254442 PMID:18757878
